DNA binding, bending
Drosophila melanogaster, Gene Ontology annotations

The activity of binding selectively and non-covalently to and distorting the original structure of DNA, typically a straight helix, into a bend, or increasing the bend if the original structure was intrinsically bent due to its sequence.

Identifier: GO:0008301
Synonyms: DNA bending activity; DNA bending involving DNA binding
Parent terms: is a DNA binding
Aspect: molecular function
Evidence codes: IDA direct assay; ISS sequence or structural similarity

Genes annotated directly (5):
- CG8950 (uncharacterized protein): contributes to, ISS
- Sox14 (Sox box protein 14): enables, IDA PMID:11470517
- D (Dichaete): enables, IDA PMID:9622621
- HmgD (High mobility group protein D): enables, IDA PMID:12909011
- Dsp1 (Dorsal switch protein 1): enables, IDA PMID:12761302
